# interventricular septum

Organism: Homo sapiens
Source: Harmonizome dataset TISSUES Text-mining Tissue Protein Expression Evidence Scores
Set type: tissue
Association: protein-tissue associations from automated text-mining of biomedical literature
Measurement: association by text-mining

The partition that separates the left ventricle from the right ventricle, consisting of a muscular and a membranous part. (BRENDA Tissue and Enzyme Source Ontology, BTO_0002483)

Genes (277):
NKX2-5, GATA4, TBX5, TNNT2, ACE, MYBPC3, TBX20, CITED2, UBR5, TNNI3, NPPA, TBX18, HEY2, CA5B, STEEP1, INIP, TLL1, GJA1, MYH6, COMTD1, SLC50A1, MYH7, FXN, ATP5ME, REN,
NPPB, MEF2C, ERG, TBX1, HAND2, NOTCH1, KCNA4, CCP110, GJA5, GPAA1, PLPP4, SELENBP1, GRB2, GLA, ADO, ARID2, ELMOD2, HEY1, GDF1, MSMP, CAPZA3, APEH, BIN2, BMPR1A, SLC25A43,
TBX3, FZD2, DAND5, CRELD1, TRIP11, VANGL2, ATP2C1, ADRB1, GJC1, CRP, NODAL, MB, SMUG1, CCNL2, INS, MYL12B, KCNH4, BMP10, TTR, EFS, SLC35A3, DGKZ, SLA2, KCNG1, KCNB2,
FRS2, ADAM19, ALB, AGTR1, ETV3, TFAP2A, CYP11B2, MECOM, KLF10, PCDH18, ACVR2B, MYL12A, APEX2, ASXL2, RYR2, SOX18, ATP5PF, IGF1, PKP2, IFT20, PAX8, BLVRA, HAND1, JAG1, SLC25A5,
WIPI1, RAB5B, NKRF, MYL3, HCN4, KCNA6, UBE2V2, KCND3, FHL1, ZFPM2, CUL7, KCNQ1, MIR181C, PINX1, PTH, EDN1, MYL2, MYSM1, TPM1, TBX2, CFC1, PITX2, RGS18, CCNDBP1, ACE2,
KCNA2, MYOCD, MLC1, MRTFB, TXNDC9, CCND2, KCNA5, FLNB, NDUFA9, RORA, B3GAT1, IRX4, WIPF2, GATA6, CAV3, MAP2K7, EP300, PIK3C2A, PLAT, RABAC1, DAAM1, TNNI2, ACKR3, PRAC1, TGFB1,
MGAM, PRKAG2, SCRIB, HTRA2, IRX2, SLC39A2, TUBB2A, SETD7, CELSR1, SLA, FOXRED1, GREM2, UBE2A, WEE1, MMP2, WNT11, NMT1, IRX1, ARR3, PPOX, CYP26A1, KCNC1, EVC, MMP9, CHAT,
CXCL12, CKB, MEIS2, IGLV3-10, TFAP2B, COG2, PXDN, BMP4, AHI1, VEGFB, MTHFR, ETS1, PSMA2, SMAD7, SOS1, RERE, ENPEP, LMNA, GOLPH3, ZIC3, HEYL, MDM4, TBCE, MMP1, FABP3,
RAC3, TFAP2C, RAC1, NECTIN1, VEGFA, HIF1A, PER3, IRX3, RCHY1, LIG3, INVS, DVL3, NTM, GDF15, PLVAP, LAMP2, RPGRIP1L, CKM, DNTT, MESP1, CS, THEM4, PCNA, SLN, RND3,
TFEB, GPC3, FOXH1, CASP3, ADGRL4, HHIP, CLDN6, HEXA, DMD, CABIN1, KCNA1, FTL, PPT1, JUP, TPRG1L, NOS3, ACOT13, MMP3, FTH1, DKK2, EPS8, AIP, AGTR2, AMD1, TIMP1,
HDAC9, GLS2, LEFTY2, GNB3, NDST1, AKT1, KCNJ13, NOTCH2NLA, NPW, MNX1, NOTCH2, FUT2, IVD, EVL, HHEX, BMPR2, MTRR, DSCAM, MPIG6B, CLDN16, SUMO1, MYL1, FBLN2, IL27RA, CDKN2C,
GATA5, DSP
